# TG(18:3(6Z,9Z,12Z)/14:1(9Z)/20:3n6)

Organism: Homo sapiens
Source: Harmonizome dataset HMDB Metabolites of Enzymes
Set type: metabolite
Association: protein-metabolite associations by manual literature curation
Measurement: association by literature curation

Genes (34):
LIPE, APOC3, LIPC, MGLL, APOA5, DGAT1, LIPG, LIPF, PNLIPRP2, CPT1A, APOB, CEL, PNLIPRP1, APOE, PNLIP, MOGAT3, SLC27A1, LPL, PNPLA3, DGAT2, CD36, PNPLA4, CETP, APOA4, CPT2,
MOGAT1, CPT1B, CES1, APOA1, LIPA, MOGAT2, P4HB, PLB1, MTTP

Link: http://www.hmdb.ca/metabolites/HMDB52945
